# peroxisome organization

Organism: Candida dubliniensis CD36
Source: Gene Ontology annotations
Aspect: biological process
Evidence codes: IEA electronic annotation

A process that is carried out at the cellular level which results in the assembly, arrangement of constituent parts, or disassembly of a peroxisome. A peroxisome is a small, membrane-bounded organelle that uses dioxygen (O2) to oxidize organic molecules.

Genes annotated directly (2):
- PEX1 (AAA family ATPase peroxin 1): acts upstream of or within, IEA
- PEX3 (Pex3p): acts upstream of or within, IEA

Further genes annotated to more specific terms (2):
- CD36_32460 (uncharacterized protein)
- PEX7 (Pex7p)

Identifier: GO:0007031
Synonyms: peroxisome organisation
Parent terms: is a organelle organization
Child terms with annotated genes: peroxisome fission (1); protein localization to peroxisome (1)
